Organism: Danio rerio
Source: Alliance of Genome Resources curated wild-type expression
Aspect: zebrafish anatomy

Genes expressed here (4):
- nkx3-2 (NK3 homeobox 2): (Hatching:Long-pec, RNA in situ) PMID:17166927
- gsc (goosecoid): (Pharyngula:High-pec, RNA in situ) PMID:17166927
- dlx2a (distal-less homeobox 2a): (Pharyngula:Prim-25, RNA in situ) PMID:20431122; (Hatching:Long-pec, RNA in situ) PMID:17704304
- vcanb (versican b): (Hatching:Long-pec, RNA in situ) PMID:36092694

Further genes annotated to more specific terms (56):
- fgfr2 (fibroblast growth factor receptor 2)
- hapln1a (hyaluronan and proteoglycan link protein 1a)
- mt2 (metallothionein 2)
- dlx4a (distal-less homeobox 4a)
- atoh8 (atonal bHLH transcription factor 8)
- barx1 (BARX homeobox 1)
- tcf7 (transcription factor 7)
- col2a1a (collagen, type II, alpha 1a)
- sgms2a (sphingomyelin synthase 2a)
- lmna (lamin A)
- sp7 (Sp7 transcription factor)
- dlx2b (distal-less homeobox 2b)
- ins (preproinsulin)
- alpl (alkaline phosphatase, biomineralization associated)
- mapk3 (mitogen-activated protein kinase 3)
- matn4 (matrilin 4)
- uxs1 (UDP-glucuronate decarboxylase 1)
- pthlhb (parathyroid hormone-like hormone b)
- enpp1 (ectonucleotide pyrophosphatase/phosphodiesterase 1)
- kazald3 (Kazal-type serine peptidase inhibitor domain 3)
- hdac4 (histone deacetylase 4)
- fgf8a (fibroblast growth factor 8a)
- acana (aggrecan a)
- asip1 (agouti signaling protein 1)
- matn1 (matrilin 1)
- mgp (matrix Gla protein)
- dlx6a (distal-less homeobox 6a)
- sparc (secreted protein, acidic, cysteine-rich (osteonectin))
- runx2a (RUNX family transcription factor 2a)
- panx3 (pannexin 3)
- xylt1 (xylosyltransferase I)
- gnav1 (guanine nucleotide binding protein (G protein) alpha v1)
- cyp26b1 (cytochrome P450 family 26 subfamily B member 1)
- arl15b (ARF like GTPase 15b)
- runx1 (RUNX family transcription factor 1)
- bglap (bone gamma-carboxyglutamate protein)
- bmp3 (bone morphogenetic protein 3)
- dlx1a (distal-less homeobox 1a)
- ihha (Indian hedgehog signaling molecule a)
- dlx5a (distal-less homeobox 5a)
- sox9a (SRY-box transcription factor 9a)
- col1a2 (collagen, type I, alpha 2)
- col11a2 (collagen, type XI, alpha 2)
- spp1 (secreted phosphoprotein 1)
- ankdd1b (ankyrin repeat and death domain containing 1B)
- dlx3b (distal-less homeobox 3b)
- etv4 (ETS variant transcription factor 4)
- sod3b (superoxide dismutase 3, extracellular b)
- dlx4b (distal-less homeobox 4b)
- fras1 (Fraser extracellular matrix complex subunit 1)
- pkd1a (polycystic kidney disease 1a)
- col10a1a (collagen, type X, alpha 1a)
- insb (preproinsulin b)
- bmper (BMP binding endothelial regulator)
- runx2b (RUNX family transcription factor 2b)
- dusp6 (dual specificity phosphatase 6)

Structure: dorsal hyoid arch
Identifier: ZFA:0001401
Synonyms: dorsal visceral arch 2
Parent terms: is a anatomical entity; is a anatomical cluster; part of suspensorium; part of pharyngeal arch 2 skeleton
Child terms with annotated genes: opercle (41); preopercle (3); hyomandibula (11); interopercle (2); symplectic (11); hyosymplectic cartilage (18)
